Disease: mulibrey nanism
Species: Danio rerio
Database: Alliance of Genome Resources disease annotations
Description: A syndrome that is characterized by global growth retardation of the muscle, liver, brain and eyes as well as constrictive pericarditis and has material basis in mutations in the TRIM37 gene.
Identifier: DOID:0050436
Synonyms: MUL; mulibrey growth disorder; mulibrey nanism syndrome; muscle liver brain eye nanism; Perheentupa syndrome; pericardial constriction and growth failure
Parent terms: is a autosomal recessive disease; is a syndrome; is a Dwarfism
Evidence codes: IEA electronic annotation

Associated genes (1):
- trim37 (tripartite motif containing 37): implicated via orthology, IEA based on TRIM37 (Hsa), Trim37 (Mmu)
